Organism: Homo sapiens
Source: ChIP-Atlas target genes
Method: ChIP-seq peaks within 1 kb of the transcription start site, averaged over public experiments; at most 1,000 genes are listed

Genes ranked by mean peak score (1000):
ZNF76 KMT2A NEK2 PACS2 HSPE1-MOB4 HSPE1 HSPD1 SNX12 ZFP36L1 ANKMY2 WRN PURG BRIX1 P4HB ZNF143 ARID4A MPND ZBED5 MIS18A BABAM1 UNK ZFP64 DOLPP1 ZNF655 UBTF
CDK12 XPO1 CSRNP2 CNOT1 FAM86B1 SH2D3C PPP1R9B TBL1X MAGOH KIAA1586 PTPA CRAT RFX4 MPV17L2 H2BC15 H2AC15 NADK2 FAAP24 CEP89 OGA AGO1 MET CCND2 TFAM GPAT4
PGP ARL13B ZNF367 POC1B-GALNT4 THAP7 MXI1 PSMD5 IREB2 DYNC2LI1 DENR GALNT4 GTF2H4 ATF7IP RPS11 SDSL PSMB6 EMD TMEM18 GALM ERCC6L2 PPAT PAICS SUSD6 TDRKH PTP4A1
KPNB1 AP3M2 COQ7 H2AZ2 BMAL1 TEDC1 RPS12 PCBD1 PAM16 BRF1 ELF1 NFYC CAMTA1 GP1BB WBP4 P3H3 SKA2 PRR11 PAXBP1 SLC6A8 PNCK UBXN7 DIXDC1 ZNF442 NPAS4
DDX11 WBP1 MAPKAPK3 ZNF436 TSC22D4 HMGN4 ZNF627 UBALD2 CSTF3 KMT2E TMEM9 MIB2 CHCHD5 VPS52 RPS18 PIP5K1C CCNG2 MAPK14 DLGAP4 LRP2 BAGE4 BAGE3 BAGE ERGIC2 WRAP53
TMEM248 TUBGCP5 SLC25A11 RNF167 USP27X STRIP1 ZZZ3 ICE2 SRGAP2 RUMY1 CCDC22 TUFT1 GBA1 ZNF441 TYK2 USP22 ARF3 PRAME SPRED1 QRICH1 CDC5L ADA CLPTM1L VWA7 EXOSC10
AKR1E2 NCOA4 SLC3A2 TBC1D10B MYL11 GEMIN8 POLR2J3 HMGB2 PLK1 RAB30 PRDX1 XKR7 MTRNR2L2 EPS15L1 BRD7 PPP4R3B CNPY3 ANKFY1 PPDPF NME1-NME2 NME1 STXBP4 FABP6 COX11 GSTA4
KDM2A ZNF138 SRGAP2B RUMY4 RUMY3 HTR5A WDR74 TIPIN GTF3C5 CD59 PIP4P1 ZCCHC24 VPS45 DCAF4 GTPBP3 NAA38 CYB5D1 BCAR3 VPS33B SUPT5H MXD1 NOP14 GRK4 SRGAP2C RUMY2
HMGN2 MAGED2 CDC20 ZMPSTE24 TSPYL6 STYXL1 TRPM4 USP1 NAA35 ARFGEF2 GPATCH3 CCND3 SRSF10 SMC6 GEN1 BTBD10 XPA SLC25A28 ACY3 SSBP1 CMIP WDR77 ATP5PB MICA ARMC8
ARHGEF17 DCLRE1B AP4B1 SLC43A2 RTL10 GNB1L ZNF77 TSPOAP1 CRKL ATXN7L2 ARRDC3 TRIM56 CLSTN1 NUP214 MICOS10-NBL1 MICOS10 ACOT7 ANO8 ZNF254 ZNF564 UBE2L3 LUC7L2 TRUB2 COQ4 TLCD1
BAZ2A RC3H2 TATDN3 NUP155 NSL1 C8orf74 C5orf34 COX7B SMG5 TRIP4 EIF3H CCT8 RPL12 MPC2 LRSAM1 DCAF6 EIF2AK3 ZBED11 MLH1 EPM2AIP1 ITGA2B FAM135A ADARB1 NF1 LSM14A
MBD6 XPC PTPN4 LSM3 PPIL2 ZSCAN25 ZNF48 SMIM38 MTRNR2L8 SLC16A9 NDUFA8 MORN5 GSK3B LZTR1 MRPL45 ODC1 SIRT4 TMEM209 RNF220 SF1 STAT6 HSF1 BOP1 SLC25A39 HSP90B1
MBNL1 OBSL1 INHA COASY DDB2 POLR2H ZNF433 SMPD2 PPIL6 SOX6 C11orf58 NRBF2 KDM4A INKA2 DDX20 ZCWPW2 PLEKHG2 AZI2 EPHA10 ANXA2 RPS19 MED1 BAIAP2 TBXA2R P2RX6
LRRC8D GAGE2C GAGE2B GAGE2A PHYH TRAPPC9 TAOK1 NCAPG RPL17-C18orf32 RPL17 UBE2D3 SPIRE2 DNAJB12 ZNF274 PAFAH2 ZNF680 SLC25A33 PXMP4 APBA2 TTI2 TBX1 TYMSOS TYMS IQSEC3 DMTF1
APOL2 PPIL3 NIF3L1 C6orf89 SMARCD2 TICRR CXXC1 TMEM259 NAPA ECE1 TIMM17A NUF2 NDUFS7 PIMREG IQCN THAP1 CCDC91 INO80C DNAJB4 ZNF510 PHF19 PSMD9 HPD SEC62 HSP90AB1
FUBP1 DCTN2 RBM17 PLK3 SLC24A1 PREPL INTS14 CAMKMT ATF7-NPFF ATF7 ATF2 ZNF566 RIMBP3C RIMBP3B POLDIP3 AURKAIP1 MAD2L2 HMGCS1 ADGRL1 CLCN3 SLC45A2 IFI44L DRC4 TMCO1 SRCAP
LOC730183 H4C5 RAC1 MARCHF7 CLIC2 FGF1 CAPN7 INTS10 ADGRE5 NOL11 TAB3 CBX8 H4C3 SLC27A1 SPRING1 SEC22C RNFT2 RBBP5 NKTR CEP350 TMEM204 RAB5B CAND1 DNAJB2 BTN2A2
EFHD1 STK16 GLB1L CCNC TARDBP CYP2S1 RBPJ UACA MARCHF2 NELFCD FMR1 MOB1B HERC5 FSIP1 DMXL1 CORO6 CCAR2 HNRNPH1 VANGL1 ANGPTL4 SMG7 CELSR3 USP54 NUDT16 SECISBP2L
SPACA6 WASF2 PIP4P2 MICALL1 SEPTIN1 RABAC1 ZNF700 LMTK3 PBLD HNRNPH3 GDF15 TCP11L1 RPS7 TOP3B PSIP1 GPR137 FKBP8 ACBD4 DYRK4 CCDC59 TAS1R1 NOL9 DHDDS FNBP4 TCFL5
ASXL1 MRPS15 FEM1C TCEA2 MED23 ZBTB5 MMS22L HSPA4 PPP6R1 KIN ATP5F1C TMEM156 OARD1 NFYA TOMM40 LSM10 ANKRD13C ZNF212 SH3BP5L HERC1 CREM DMAP1 WASHC2C TTC23 LRRC28
FAM76A ZNF263 SF3A3 PURB PA2G4 MTMR4 MARCHF6 EIF4A3 MXRA8 WSB1 RBSN H2BC8 H2AC8 OS9 NOS3 SKA3 MRPL57 ZYG11B VILL EIF1AD BANF1 CATSPERG POTEE IRF9 BMS1
DYNLT2B RPL10A PUF60 HIF1A NBPF1 ZC3HC1 MAP3K7 BCAS3 NOP16 HIGD2A C21orf58 AHCTF1 NSDHL HPCA CETN2 SUGP1 MAU2 DDAH2 MAPK1IP1L DCXR ZNF582 LRAT SMAP2 MTF2 ZBTB45
MAD1L1 CYB5R4 TFPT SRP19 PRPF31 ITGB3BP EFCAB7 CIC RIDA POP1 MAPK1 BAIAP3 ZBTB37 ADGRF2P RCAN1 RFC5 KCNH2 CREB3L2 TIMM17B THADA SPATC1L PQBP1 TRIM44 PRSS8 SZT2
SCRT1 MED8 TLE2 SMN2 SMN1 RBM15 METTL1 EEF1AKMT3 NRSN2 GAL3ST4 PEX12 OGDH PRPF38A ORC1 UFSP1 TNPO3 ZNF346 GCHFR GABPB2 ZNF101 NDUFA2 MATR3 IK ATP2B4 WWOX
CCNT1 ATP1B2 STK40 ZNF513 RPS6 TEF CAD CELSR2 LSM8 ASB13 SMARCA5 IMP3 BACH1 RIMBP3 SELENOW AGBL3 TRAPPC2 OFD1 CLPB MYL12A MAP4 CASS4 PIPOX JMJD7-PLA2G4B JMJD7
EIF2D ABI1 TBCB SMIM3 POLR2I NDC80 METTL4 DNAJC14 CZIB SMG8 PCNA MST1 CDS2 RPS15A INTS12 GSTCD SNRPE YTHDF2 DDX41 MRPS14 BAG6 SLC7A2 MED28 C1orf74 POFUT3
ZNF74 ZNF576 WNT3 TENT2 IRGQ SCN9A POLR3B DHX9 TMEM98 POTEF FASTKD2 ATP5MC2 PRKAR1A DDX3X VPS33A TANK ZNF529 NSUN3 DHFR2 GORAB WDR73 RAP2B TMEM242 TTC1 RPL27A
PHF5A NAMPT AVPI1 ACO2 SLC39A3 SHISA5 DRAXIN ANKRD36C BTN3A2 HDDC2 FCER2 ZNF791 ZNF490 SYT7 ANKRD54 AJUBA RXRA OPN1MW3 OPN1MW2 OPN1MW ZNF100 ASF1B USP30 IL17F SF3B2
GLRA1 HERC4 STAT3 MAP2K2 RRP15 PHF12 ANKRD36B ZNF391 ZNF165 ZFP30 CHAF1A OR1F1 ALG10B NUP62CL EPS8L1 DNAAF6 ABHD2 SEPTIN7 RAMAC KIF2A HPCAL1 VRK2 SUPV3L1 CCNI OR8G2P
WDR6 RPL23A NUDT13 AKAP11 UPP1 TMEM183A SLC15A4 ZNF44 GORASP2 SP2 UBE2I ERV3-1-ZNF117 ERV3-1 GTF2H2C TTC32 JOSD2 MRPL40 AXDND1 FMC1-LUC7L2 DPP9 ZFP91 PRMT5 LPXN FZD9 CAPNS1
RPS29 PRDX6 GTF2H2C_2 MAPK8IP2 WDR36 GNB4 SLC12A2 SCAMP5 CPLX2 SDR39U1 H2AC19 H2AC18 TMED1 RAPGEFL1 MRPS31 CA11 ACVR1 SPDL1 NDUFAF1 HK1 TNFSF9 DUSP12 KIFC1 SPC24 PTMS
MBTPS1 DRAP1 C11orf68 HOXC5 EXOC6 TMEM101 SARAF MRPS18C HELQ CSDE1 CPPED1 RCC2 MYO6 TBC1D5 SYF2 SPRTN EXOC8 TTC13 RPL27 PEX3 NDUFAB1 MRPL38 METTL2B DBR1 DAXX
ADAT2 ZNF565 ZNF146 TXNL4A KCNMA1 ABCC5 SQSTM1 MGAT4B SPIDR RPA3 AHCY ZNF461 SLC22A4 ZFC3H1 THAP2 PMVK RPS3A H4C15 H4C14 GCNT1 STAM2 ZNF202 UHRF2 PSMC5 PDE4A
FTSJ3 WDR45 SELENOH RNPEP SLX9 L1CAM GPBP1 SMIM8 SMC1A RIBC1 ZNF221 RSPH3 PROCA1 PLSCR3 HDAC6 RBL1 FAM13A BANP CCDC12 RAPGEF1 NEU1 AGPAT1 FOXO3B GRWD1 GOLGA3
KLHL20 CHD4 SNRPC RABGAP1L NDUFB2 HOMEZ ATAD3A ASH2L ACTN4 CHEK1 FNBP1L DRG2 SCAND1 MED24 NELFA GDF11 DHX37 CEP192 TSNAX ATP6V0E2 POP7 LINGO1 SLX1B SLX1A BOLA2B
BOLA2 TPK1 HAUS5 ERMAP C17orf75 MKLN1 HYLS1 ACCS DCT TP53BP1 CCDC146 CARD9 LTV1 ZNF233 MED15 JMJD1C GDPGP1 COQ8B CIB1 AXL DLAT DHPS RPS8 LY6K CPN2
MTIF2 DNAJC28 ZNF614 EIF5 CFAP418 STX4 SLC39A7 RXRB RAD54L2 MAN2A2 LIN28B WDR11 RIC8B KNL1 YOD1 UTP3 SHPRH SLC29A1 NCK2 FMC1 RPL7A MED22 PTPRU HIRA CCDC97
B3GNT8 RPS28 NDUFA7 FAM174C YIPF3 TIGD4 POLR1C ARFIP1 AP3S2 SKIDA1 RAB36 KDM1A GYPE SHOC2 BBIP1 SOAT1 C1orf54 VTA1 RAB11A NMBR ILF2 SLC44A1 GPSM1 ARID5B ZNF181
RPL26L1 RPL23 MAN2C1 SIX5 CACNB3 UCP2 TTC14 REXO5 ERI2 ZNF649 ZNF300 ZKSCAN2 SPEF2 IRF3 BCL2L12 MZT2A KMT2B RBM28 WDR24 HSBP1 GPCPD1 FZD1 LYPD5 CMTM3 ATR
GALNT7 TRIP11 CMPK2 PRRG2 NOSIP GTF2H2 CDK5RAP1 ZNF3 TEX19 PIK3R3 MRPS23 COPB2 DCAF10 RABEP2 LMO2 DCLK1 TMEM222 SLC35B1 ECI1 TMEM120B LARP1 ZNF668 ZNF646 TBL3 RFLNA

Factor: ZNF184 (zinc finger protein 184)
